# synaptic vesicle budding

Organism: Rattus norvegicus
Source: Gene Ontology annotations
Aspect: biological process
Evidence codes: IMP mutant phenotype

Evagination of a membrane to form a synaptic vesicle.

Genes annotated directly (1):
- Arf1 (ARF GTPase 1): involved in, IMP PMID:9590176

Further genes annotated to more specific terms (10):
Dnm1, Ap1g1, Mx2, Cltb, Dnm3, Ap1s2, Mx1, Btbd8, Ap3d1, Dnm2

Identifier: GO:0070142
Parent terms: is a vesicle budding from membrane; part of synaptic vesicle transport
Child terms with annotated genes: synaptic vesicle budding from endosome (4); synaptic vesicle budding from presynaptic endocytic zone membrane (6)
